Organism: Mus musculus
Source: Rat Genome Database disease ontology annotations
Evidence codes: IAGP association of genotype and phenotype; ISO sequence orthology

Genes annotated directly (1):
- Timp3 (tissue inhibitor of metalloproteinase 3): IAGP from MouseDO; ISO from CTD; ISO from OMIM

Disease: Sorsby's fundus dystrophy
A hereditary retinal dystrophy that is characterized by loss of central vision as a result of macular disease by the fourth to fifth decade and peripheral visual loss in late life, and that has material basis in autosomal dominant inheritance of heterozygous mutation in the TIMP metallopeptidase inhibitor 3 (TIMP3) gene on chromosome 22q12.
Identifier: DOID:0090114
Synonyms: Fundus Dystrophy, Pseudoinflammatory, of Sorsby; Macular Dystrophy, Hemorrhagic; SFD; Sorsby fundus dystrophy; TIMP3-RELATED CONDITION; TIMP3-RELATED DISORDERS
Parent terms: is a autosomal dominant disease; is a macular degeneration; is a hereditary retinal dystrophy
